iModulon: Thi-box iModulon
Species: Bacillus subtilis 168
Database: iModulonDB, dataset modulome
Regulator: Thi-box
Category: Misc. Metabolism
Overlap with the known regulon: precision 100%, recall 86%
Method: independent component analysis of an RNA expression compendium
Expression variance explained: 0.75%

Member genes:
- thiC (BSU_08790): 4-amino-5-hydroxymethyl-2-methylpyrimidine phosphate (HMP-P) synthase [Coenzyme transport and metabolism]
- tenA (BSU_11650): thiaminase II [Transcription]
- tenI (BSU_11660): thiazole tautomerase [Coenzyme transport and metabolism]
- thiO (BSU_11670): glycine oxidase [Amino acid transport and metabolism]
- thiS (BSU_11680): sulfur carrier protein
- thiG (BSU_11690): thiamin thiazole synthase [Coenzyme transport and metabolism]
- thiF (BSU_11700): unknown [Coenzyme transport and metabolism]
- thiD (BSU_11710): 4-amino-5-hydroxymethyl-2-methylpyrimidinepyrophosphate kinase [Coenzyme transport and metabolism]
- thiX (BSU_13210): thiamine [SW|ECF transporter] (membrane-spanning T protein) [Inorganic ion transport and metabolism]
- thiW (BSU_13220): thiamine [SW|ECF transporter] (ATP-binding protein) [Inorganic ion transport and metabolism]
- thiV (BSU_13230): thiamine [SW|ECF transporter] (membrane protein, thiamine-specific S protein) [Function unknown]
- thiU (BSU_13240): thiamine [SW|ECF transporter] (binding protein) [Function unknown]
